Organism: Gallus gallus
Source: Gene Ontology annotations
Aspect: molecular function
Evidence codes: IBA biological aspect of ancestor; IEA electronic annotation; ISS sequence or structural similarity

Genes annotated directly (2):
- ZNF622 (zinc finger protein 622): enables, IBA; IEA; ISS
- NVL (nuclear VCP-like): enables, IBA; IEA

Genes annotated directly: enables, IEA (5):
CINP, SPATA5, SPATA5L1, TMA16, ZNF593

GO term: preribosome binding
Binding to a preribosome.
Identifier: GO:1990275
Parent terms: is a ribonucleoprotein complex binding
